GO term: monoatomic anion transmembrane transport
Species: Candida parapsilosis CDC317
Database: Gene Ontology annotations
Description: The process in which a monoatomic anion is transported across a membrane. Monatomic anions (also called simple anions) are negatively charged ions consisting of exactly one atom.
Identifier: GO:0098656
Synonyms: anion transmembrane transport
Parent terms: is a monoatomic anion transport; is a monoatomic ion transmembrane transport
Child terms with annotated genes: fluoride transmembrane transport (1)
Aspect: biological process
Evidence codes: IEA electronic annotation

Genes annotated directly (1):
- POR1 (porin): acts upstream of or within, IEA

Further genes annotated to more specific terms (1):
- CPAR2_406420 (fluoride transporter)
